Compound: enasidenib
Species: Homo sapiens
Database: Probes & Drugs

Targets (16):
- ABCB11 (ATP binding cassette subfamily B member 11): biochemical pActivity 5.28
- ADORA1 (adenosine A1 receptor): biochemical pActivity 5.89
- ADORA3 (adenosine A3 receptor): biochemical pActivity 8.22
- ADRA1A (adrenoceptor alpha 1A): cellular pActivity 4.69
- CHRM1 (cholinergic receptor muscarinic 1): cellular pActivity 4.62
- IDH1 (isocitrate dehydrogenase (NADP(+)) 1): inhibitor; cellular pActivity 4.92
- IDH2 (isocitrate dehydrogenase (NADP(+)) 2): binding agent, inhibitor; biochemical pActivity 6.5; cellular pActivity 7.33; drug target
- IDH3A (isocitrate dehydrogenase (NAD(+)) 3 catalytic subunit alpha): inhibitor
- IDH3B (isocitrate dehydrogenase (NAD(+)) 3 non-catalytic subunit beta): inhibitor
- IDH3G (isocitrate dehydrogenase (NAD(+)) 3 non-catalytic subunit gamma): inhibitor
- KCNH2 (potassium voltage-gated channel subfamily H member 2): biochemical pActivity 5.04
- KDR (kinase insert domain receptor): biochemical pActivity 4.69
- OPRM1 (opioid receptor mu 1): biochemical pActivity 4.67
- PTGS1 (prostaglandin-endoperoxide synthase 1): biochemical pActivity 4.94
- SLC18A2 (solute carrier family 18 member A2): biochemical pActivity 5.75
- TBXA2R (thromboxane A2 receptor): cellular pActivity 5.15
